# autosomal recessive intellectual developmental disorder 37

Organism: Mus musculus
Source: Alliance of Genome Resources disease annotations
Evidence codes: IEA electronic annotation

An autosomal recessive intellectual developmental disorder that has material basis in homozygous mutation in the ANK3 gene on chromosome 10q21.

Associated genes (1):
- Ank3 (ankyrin 3, epithelial): implicated via orthology, IEA based on ANK3 (Hsa)

Identifier: DOID:0081202
Synonyms: ANK3-RELATED CONDITION; INTELLECTUAL DISABILITY-HYPOTONIA-SPASTICITY-SLEEP DISORDER SYNDROME; mental retardation, autosomal recessive 37; MRT37
Parent terms: is a autosomal recessive intellectual developmental disorder
